Organism: Homo sapiens
Source: MSigDB 2026.2.Hs, GO biological process

Members (99):
WDR6 METTL2B ELP3 TYW5 ELP1 CTU1 TRMT13 ADAT3 MTFMT THUMPD3 URM1 CDKAL1 DPH3 METTL6 ELP5 TRMT10A NSUN3 TRMT5 METTL1 THADA GON7 DUS4L TPRKB DTWD2 TRMT61B
PUS10 DUS1L TRMT6 YRDC OSGEP TRMT10C TYW3 TRIT1 METTL2A FTSJ1 CDK5RAP1 SSB THUMPD2 HSD17B10 RPUSD4 TRMO BCDIN3D TYW1 TRMT1 SARS1 KTI12 TRMT10B THG1L QTRT2 THUMPD1
AKT1 ALKBH1 LCMT2 QTMAN MTO1 DALRD3 ELP6 TYW1B PUS3 ALKBH8 CTU2 DTWD1 NSUN2 PUSL1 MOCS3 RPUSD2 TRMT112 SEPSECS TARBP1 TRMT61A NSUN6 MPST ELP2 ELP4 NAT10
RPUSD1 DUS3L PUS7 QTGAL TRMU ADAT2 METTL8 OSGEPL1 PUS1 TRUB2 SLC35F2 TYW2 TRMT44 ANKRD16 QTRT1 TRMT1L QNG1 TRUB1 DUS2 TRDMT1 WDR4 AARS1 GTPBP3 TRMT9B

Gene set: GOBP_TRNA_MODIFICATION
tRNA modification
Exact source: GO:0006400
